Organism: Xenopus tropicalis
Source: Alliance of Genome Resources disease annotations
Evidence codes: IEA electronic annotation

Associated genes (1):
- tjp2 (tight junction protein 2): implicated via orthology, IEA based on TJP2 (Hsa)

Disease: familial hypercholanemia 1
A steroid inherited metabolic disorder characterized by elevated concentrations of bile acids (usually conjugated), itching, and fat malabsorption, leading to poor overall growth and deficiencies of fat-soluble vitamins that has material basis in homozygous mutation in the TJP2 gene on chromosome 9q21.
Identifier: DOID:0061181
Synonyms: FHCA1
Parent terms: is a autosomal recessive disease; is a Familial Hypercholanemia
